Organism: Homo sapiens
Source: miEAA, miRTarBase mature

microRNAs (97):
hsa-miR-498-5p, hsa-miR-3680-5p, hsa-miR-7703, hsa-miR-4789-3p, hsa-miR-6744-3p, hsa-miR-603, hsa-miR-1281, hsa-miR-8485, hsa-miR-1224-3p, hsa-miR-6813-3p, hsa-miR-4740-3p, hsa-miR-5189-5p, hsa-miR-4722-3p, hsa-miR-888-5p, hsa-miR-6828-5p, hsa-miR-4725-5p, hsa-miR-6840-3p, hsa-miR-4438, hsa-miR-6727-3p, hsa-miR-186-3p, hsa-miR-4798-3p, hsa-miR-6764-5p, hsa-miR-612, hsa-miR-8052, hsa-miR-4757-5p,
hsa-miR-3160-3p, hsa-miR-1976, hsa-miR-4252, hsa-miR-6821-3p, hsa-miR-4726-3p, hsa-miR-6778-3p, hsa-miR-10b-5p, hsa-miR-4485-5p, hsa-miR-4454, hsa-miR-6806-3p, hsa-miR-7151-3p, hsa-miR-4709-3p, hsa-miR-6776-3p, hsa-miR-6720-5p, hsa-miR-150-5p, hsa-miR-4448, hsa-miR-1915-3p, hsa-miR-4762-5p, hsa-miR-661, hsa-miR-607, hsa-miR-365b-5p, hsa-miR-3187-5p, hsa-miR-6849-3p, hsa-miR-95-5p, hsa-miR-6860,
hsa-miR-4487, hsa-miR-526b-5p, hsa-miR-3935, hsa-miR-766-3p, hsa-miR-10a-5p, hsa-miR-6845-3p, hsa-miR-939-3p, hsa-miR-6848-3p, hsa-miR-451b, hsa-miR-3667-5p, hsa-miR-6890-3p, hsa-miR-329-3p, hsa-miR-362-3p, hsa-miR-3928-5p, hsa-miR-4635, hsa-miR-3199, hsa-miR-1304-3p, hsa-miR-6790-3p, hsa-miR-671-5p, hsa-miR-4772-3p, hsa-miR-6501-3p, hsa-miR-6878-3p, hsa-miR-6747-3p, hsa-miR-578, hsa-miR-4638-5p,
hsa-miR-3161, hsa-miR-3613-3p, hsa-miR-3065-5p, hsa-miR-508-5p, hsa-miR-212-5p, hsa-miR-1307-3p, hsa-miR-4639-3p, hsa-miR-1285-3p, hsa-miR-6777-3p, hsa-miR-7159-5p, hsa-miR-599, hsa-miR-6079, hsa-miR-4696, hsa-miR-28-3p, hsa-miR-558, hsa-miR-6843-3p, hsa-miR-6741-3p, hsa-miR-6512-3p, hsa-miR-3941, hsa-miR-378a-5p, hsa-miR-652-3p, hsa-miR-365a-5p

microRNA set: MCTS1
